Organism: Homo sapiens
Source: miEAA, GO Annotations indirect mature

microRNAs (44):
- hsa-miR-1-3p
- hsa-miR-1182
- hsa-miR-1266-3p
- hsa-miR-1287-5p
- hsa-miR-129-5p
- hsa-miR-1304-3p
- hsa-miR-138-2-3p
- hsa-miR-1538
- hsa-miR-155-5p
- hsa-miR-1915-3p
- hsa-miR-193b-3p
- hsa-miR-22-3p
- hsa-miR-23a-3p
- hsa-miR-26b-5p
- hsa-miR-3074-5p
- hsa-miR-30c-2-3p
- hsa-miR-3135b
- hsa-miR-320a-3p
- hsa-miR-33a-5p
- hsa-miR-3664-5p
- hsa-miR-3672
- hsa-miR-3692-5p
- hsa-miR-4307
- hsa-miR-4433a-3p
- hsa-miR-4433b-3p
- hsa-miR-449b-3p
- hsa-miR-4524a-3p
- hsa-miR-4524b-3p
- hsa-miR-4639-3p
- hsa-miR-4700-3p
- hsa-miR-4745-3p
- hsa-miR-505-5p
- hsa-miR-615-3p
- hsa-miR-6504-3p
- hsa-miR-6720-3p
- hsa-miR-6764-5p
- hsa-miR-6794-3p
- hsa-miR-6807-5p
- hsa-miR-6864-3p
- hsa-miR-7151-3p
- hsa-miR-7152-5p
- hsa-miR-8055
- hsa-miR-93-5p
- hsa-miR-96-5p

microRNA set: regulation of fatty acid beta-oxidation (GO:0031998)
